PFOCR Pathway Figure Associations 2024
Organism: Homo sapiens
Source: Harmonizome
Sets of genes/proteins extracted from pathway figures in research publications using optical character recognition, updated for 2024

PMC3243790__F1: IL6, STAT3, TNF
  Regulation of ABCA1 Functions by Signaling Pathways (Pathway Figure Optical Character Recognition, )
PMC2889681__F1: BAD, BDNF, CTNNB1, GSK3B, MARCKS
  Neurotrophic and neuroprotective pathways targeted by lithium (Pathway Figure Optical Character Recognition, )
PMC2884012__F1: MTOR, PTEN, RHEB, RICTOR, TSC1, TSC2
  Tuberous Sclerosis Complex: A Brave New World? (Pathway Figure Optical Character Recognition, )
PMC2861286__F1: TLR1, TLR2, VDR
  Proposed mechanism for vitamin D's action on the innate immune system (Pathway Figure Optical Character Recognition, )
PMC3198061__F3: CD14, IRS1, LBP, MMP9, TLR4
  In individuals with high macrophage aggregation around dead adipocytes as CLS, activation stimuli such as IL-1, lipopolysaccharide (LPS) and lipopolysaccharide binding protein (LBP), and TNFA bind to their appropriate membrane receptors (Pathway Figure Optical Character Recognition, )
PMC2814417__F7: CD14, EBP, KSR1, VDR
  The postulated signaling of MAP kinase pathway in proliferating or differentiating HL60 cells (Pathway Figure Optical Character Recognition, )
PMC3131451__F1: MTOR, PDCD4, PDK1, PTEN, RICTOR
  The PI3K/mTOR signaling pathway highlighting the phosphorylation sites tested in our cellular and biochemical assays (Pathway Figure Optical Character Recognition, )
PMC2894370__F4: HIF1A, MTOR, PTEN, RHEB, TSC2, VHL
  "Where, O Death, Is Thy Sting?" A Brief Review of Apoptosis Biology. (Pathway Figure Optical Character Recognition, )
PMC3014256__F3: HDAC5, NFATC3, SIAH2
  A-Kinase Anchoring Proteins: Getting to the heart of the matter (Pathway Figure Optical Character Recognition, )
PMC2908542__F8: GPX1, SIRT3, SOD2, UCP1
  Sirtuin 3, a New Target of PGC-1A, Plays an Important Role in the Suppression of ROS and Mitochondrial Biogenesis (Pathway Figure Optical Character Recognition, )
PMC2698645__F2: EEF2, EEF2K, RHEB, RPS6, TSC1, TSC2
  Simplified schematic representation of the interaction between the mTORC1 and ERK1/2 signaling pathways following muscle contraction and/or insulin stimulation (Pathway Figure Optical Character Recognition, )
PMC3081368__F8: CTNNB1, HMGB1, HMGB2, SHH
  HMGB factors are required for posterior digit development through integrating signaling pathway activities (Pathway Figure Optical Character Recognition, )
PMC3128083__F9: FADD, RIGI, TRAF2, TRAF6
  RIG-I Mediates Innate Immune Response in Mouse Neurons Following Japanese Encephalitis Virus Infection (Pathway Figure Optical Character Recognition, )
PMC3163776__F3: CALR, DNAJB9, TRAF2, UNK
  IRE1Alpha-XBP1 pathway in glucose homeostasis (Pathway Figure Optical Character Recognition, )
PMC3066048__F1: COQ2, COQ3, COQ5, COQ6
  Complementation of Saccharomyces cerevisiae coq7 Mutants by Mitochondrial Targeting of the Escherichia coli UbiF Polypeptide (Pathway Figure Optical Character Recognition, )
PMC3193469__F6: CUL1, RBX1, SKP1
  Model of GA-induced DELLA protein degradation and the regulation of PIF protein function (Pathway Figure Optical Character Recognition, )
PMC3196116__F10: CD36, HCK, JAK2, STAT1, STAT3
  Proposed model shows the requirement of the IL-4RAlpha-Jak2-mediated signaling pathway for IL-13-induced M2 gene expression in human monocytes/macrophages (Pathway Figure Optical Character Recognition, )
PMC3096079__F1: EIF4E, EPO, HIF1A, MTOR, VHL
  mTOR regulation pathway involved in hypoxia (Pathway Figure Optical Character Recognition, )
PMC3216677__F1: EGF, EGFR, SRC, TF
  Proposed estrogen receptor (ER)-activated signaling pathways involved in vasodilation (Pathway Figure Optical Character Recognition, )
PMC3209254__F9: APC, BMI1, CTNNB1, GSK3B, SOX2
  The multiple mechanisms by which Sox2 regulates the osteoblast lineage (Pathway Figure Optical Character Recognition, )
PMC2911442__F5: ATM, PCNA, RAD18, WRN
  WRN participates in the regulation of PCNA mono-ubiquitination and subsequent TLS through interaction with PCNA (Pathway Figure Optical Character Recognition, )
PMC3035994__F1: PTEN, RHEB, TSC1, TSC2
  Simplified model of nutrient signaling pathways influencing metabolic responses (Pathway Figure Optical Character Recognition, )
PMC2727884__F2: EGFR, PDGFB, PDGFRB, TGFA, VHL
  Mechanism of action of sorafenib (Pathway Figure Optical Character Recognition, )
PMC2810509__F3: SMAD1, SMAD2, SMAD3, SMAD4, SMAD5
  BIOLOGY OF VASCULAR MALFORMATIONS OF THE BRAIN (Pathway Figure Optical Character Recognition, )
PMC2830970__F1: CCR5, CD4, CXCR4
  Schematics of the retroviral replication cycle (Pathway Figure Optical Character Recognition, )
PMC2894449__F1: CD14, CD36, CR1, GAS6, LAMP2, RHOG
  Stages of apoptotic cell engulfment and associated cell signaling events that regulate each stage (Pathway Figure Optical Character Recognition, )
PMC2869556__F1: DHFR, MTHFR, MTR, MTRR
  Metabolic folate pathway (Pathway Figure Optical Character Recognition, )
PMC3027599__F6: ARHGAP26, RHOB, RHOV
  Ingenuity Pathway Analysis Network 2 depicting relationship among up-regulation Genes in SL1344 vs SB1117 infection groups at 8 hours (Pathway Figure Optical Character Recognition, )
PMC3096022__F1: FASN, HMGCR, SCD
  Biochemical pathways leading to the synthesis of TAG and cholesterol (Pathway Figure Optical Character Recognition, )
PMC2958907__F1: AR, RIGI, RP1, TIRAP, TRA, TRAF2
  Web-accessible DC pathway navigator (Pathway Figure Optical Character Recognition, )
